# CCL19-activated CCR7 signaling pathway

Organism: Homo sapiens
Source: Gene Ontology annotations
Aspect: biological process
Evidence codes: IDA direct assay; IEA electronic annotation

The series of molecular signals initiated by the binding of the C-C chemokine CCL19 to a C-C chemokine type 7 receptor (CCR7) on the surface of a target cell, and ending with the regulation of a downstream cellular process, e.g. transcription.

Genes annotated directly (2):
- CCL19 (C-C motif chemokine ligand 19): involved in, IDA PMID:14592837
- CCR7 (C-C motif chemokine receptor 7): involved in, IDA PMID:14592837; IEA

Identifier: GO:0038119
Synonyms: CCL19-activated CCR7 signalling pathway
Parent terms: is a chemokine (C-C motif) ligand 19 signaling pathway; is a C-C chemokine receptor CCR7 signaling pathway
